InterPro Predicted Protein Domain Annotations
Organism: Homo sapiens
Source: Harmonizome
Protein domains predicted for gene products based on sequence similarity to known domain signatures

SNX18, SNX33, SNX9 (Sorting nexin protein, WASP-binding domain)
GART, PFAS, SEPHS1, SEPHS2 (PurM, N-terminal-like)
HUS1, HUS1B (Checkpoint protein Hus1/Mec3)
MRPS9, RPS16 (Ribosomal protein S9)
HMGCLL1 (HMG-CoA lyase-like1)
STN1 (CST complex subunit Stn1, C-terminal)
MRM1, MRM3 (RNA 2-O ribose methyltransferase, substrate binding)
PHOSPHO1, PHOSPHO2 (Pyridoxal phosphate phosphatase-related)
CDIP1, LITAF (LPS-induced tumour necrosis factor alpha factor)
SRRM2, U2SURP (mRNA splicing factor, Cwf21)
SNN (Stannin transmembrane)
SRP72 (Signal recognition particle, SRP72 subunit, RNA-binding)
POLM (DNA-directed DNA/RNA polymerase mu)
CLIC5 (Chloride intracellular channel protein 5)
RPS15 (Ribosomal protein S19, superfamily)
CISD1, CISD2, CISD3 (Iron sulphur-containing domain, CDGSH-type)
PNMA5 (Paraneoplastic antigen-like protein 5)
CCDC157 (Coiled-coil domain-containing protein 157)
LDB2 (LIM domain-binding protein 2)
MT-ND1 (NADH:ubiquinone oxidoreductase, subunit 1, conserved site)
MRPL37, MRPS30 (Ribosomal protein L37/S30)
LAPTM4A, LAPTM4B, LAPTM5 (Lysosomal-associated transmembrane protein 4/5)
GLMP (Lysosomal transcription factor, NCU-G1)
TMEM185A, TMEM185B, TMEM203, TMEM60 (Transmembrane Fragile-X-F-associated protein)
BCAT1, BCAT2 (Aminotransferase, class IV, conserved site)
TP53RK (Serine/threonine-protein kinase Bud32)
MTBP (MDM2-binding protein, N-terminal domain)
BCL9, BCL9L (B-cell lymphoma 9, beta-catenin binding domain)
ENDOG (DNA/RNA non-specific endonuclease, active site)
DDOST (Dolichyl-diphosphooligosaccharide--protein glycosyltransferase subunit WBP1)
